heterochromatin boundary formation
Schizosaccharomyces pombe, Gene Ontology annotations

A process that forms a boundary that limits the spreading of heterochromatin along a chromosome.

Identifier: GO:0033696
Synonyms: regulation of extent of heterochromatin formation
Parent terms: is a heterochromatin organization; part of heterochromatin formation
Aspect: biological process
Evidence codes: IDA direct assay; IEA electronic annotation; IGI genetic interaction; IMP mutant phenotype; IPI physical interaction; NAS non-traceable author statement

Genes annotated directly (16):
- leo1 (RNA polymerase II-associated Paf1 complex protein Leo1): involved in, IMP PMID:25972440; IMP PMID:26518661
- lsd2 (histone demethylase SWIRM2): involved in, IPI with lsd1 PMID:17434129; NAS PMID:17434129; IEA
- lid2 (Lid2 complex histone demethylase subunit Lid2): involved in, IMP (occurs in mating-type region heterochromatin) PMID:18957202
- phf2 (Lsd1/2 complex PHD finger domain-containing protein Phf2): involved in, IPI with lsd1 PMID:17434129; NAS PMID:17434129; IEA
- hht2 (histone H3 h3.2): involved in, IMP PMID:27648579; IEA
- hht1 (histone H3 h3.1): involved in, IMP PMID:27648579; IEA
- epe1 (Jmjc domain-containing protein Epe1): involved in, IMP PMID:12773576; IMP PMID:17948055; IMP PMID:24013502; IGI with mst2 PMID:25774602; 3 more
- hht3 (histone H3 h3.3): involved in, IMP PMID:27648579; IEA
- sfh1 (RSC complex subunit Sfh1): involved in, IMP PMID:36200823
- phf1 (PHD finger domain-containing protein Phf1): involved in, IPI with lsd1 PMID:17434129; NAS PMID:17434129; IEA
- lsd1 (histone demethylase SWIRM1): involved in, IMP PMID:17434129; NAS PMID:17434129; IEA
- mst2 (histone acetyltransferase Mst2): involved in, IGI with epe1 PMID:25774602; IGI with epe1 PMID:39094565
- bdf2 (bromodomain-containing protein): involved in, IMP PMID:24013502
- swi6 (heterochromatin (HP1) family chromodomain protein Swi6): involved in, IMP PMID:21211723; IMP PMID:26438724
- paf1 (RNA polymerase II-associated Paf1 complex protein): involved in, IMP PMID:26518661
- snf21 (RSC-type complex ATPase Snf21): involved in, IMP PMID:36200823

Complexes and other annotated entities (1):
- SWM histone demethylase complex: involved in, NAS PMID:17434129
